# CREB3L3 (cAMP responsive element binding protein 3 like 3)

Organism: Homo sapiens
Source: ChEA3 tissue library, pancreas
Content: genes co-expressed with the factor in samples of this tissue

Co-expressed genes (300):
ARPC1B, DSG4, TMIGD1, SMURF1, ARPC1A, KCNQ3, TRRAP, RP11-341D18.5, AC037482.2, MTCO1P7, GPER1, GGT4P, UPK3B, UNC93B8, ADRA1D, CDH17, AC027612.4, IL20RB, TNFSF15, MYH15, UNC93B3, PRSS21, SULF2, CCL24, STEAP1,
VNN1, RP11-474N8.9, C11orf86, SCARB1, TAAR3P, IL1RAPL2, CLIP2, CNTFR, CPVL, OASL, IL37, SERPINE2, RP11-382A18.3, COL17A1, EEPD1, NTSR1, HTR1D, VIPR1, SRMP1, HOXA13, SLC15A1, KPNA7, CLRN3, PDPK2P, KLF4,
OR5AW1P, UNC93B4, SERINC5, TAS2R38, OR4C6, LGR6, PRODH2, SECTM1, RPL35AP18, PRSS51, MTCO1P39, KLRC2, EFNB1, DUSP5P1, SLAMF6P1, LMTK2, TGFBR2, BAIAP2L1, NR1H3, GPA33, CYP3A7, FAM234A, IGFBP1, GREB1L, RP11-552J9.1,
BRI3, PLA2R1, PNPLA1, FERMT1, OR7E38P, HKDC1, SLC20A1, SHH, SPAAR, ARRB1, MTND4LP18, RP11-10K17.3, MGAT4B, STEAP2, SSTR5, GAL3ST1, LLNLR-271C9.1, C1QTNF8, EIF1P4, SLC52A2, SMAD6, CTD-2104P17.1, RP11-762B21.5, UNC93B6, WNK4,
SLC67A1-AS, CREG2, SLC22A3, ECEL1P1, TPCN1, TUBAL3, RIN1, RPE65, AC012512.1, CTD-2620I22.2, HOXA9, UNC93B2, TNFRSF6B, OR7A10, TLR6, DPY19L1, PRAG1, ESPNL, HOXA11, RPL37P3, CDC42EP2, ABCG2, TMT1B, CTB-78O21.1, LRP5,
CH507-9B2.1, FAM43A, ECEL1P3, TLDC2, RP11-345J4.1, CTSA, C1orf226, HSD3B7, OR7M1P, AC079753.5, TOR4A, RCN1P1, HOXA10, SDC1, MYH16, NGEF, LGR5, ADAM1A, SLC7A9, KB-1247B1.1, PARP4P1, PLCD3, FOXL1, RHBDF1, RASSF10,
SLC2A6, PROCR, CALHM2, SGK2, NATP, RP11-305F5.2, CCL15-CCL14, RP13-122B23.9, PCDH7, RNF149, SLC13A3, CCNG1P1, FSCN1P1, RP11-343C2.10, SLC16A4, VSX1, CLMP, EN2, BMP7, LCE1F, TANC1, UNC5A, ACSL5, ZNF511-PRAP1, CCL15,
ASS1P10, SULT1A4, ADRA2B, RP11-549A6.1, AMIGO2, VSIG10, HPCAL1, SLC25A13, ACKR4, ZNF696, THBD, PHETA1, TMC7, DDX3P3, EGFR, RP11-451F20.1, ARPC3P5, RXFP4, AC004967.7, TRAF7, TMEM248, RP11-64C12.9, MTND6P3, TIMP2, STRIP2,
OMP, MYO1A, TNFRSF10B, RP11-958N24.1, CALHM3, PLOD3, BCL9L, EPDR1, DOCK5, NUP62CL, ABCC2, ATG2A, OSBPL3, UNC93B5, ALG1L6P, AHRR, PLBD1, RP11-189G24.2, RAC1P4, RP11-424M22.1, RP11-417J1.3, OGFOD2, KLK10, CDA, P2RY2,
RP13-39P12.2, SPATA46, SUN3, HRCT1, CIDEC, PLPP2, ARL4C, CFD, RP11-621H8.2, FTMT, CTD-2347I17.1, STMN3, TIMP4, RP13-254B10.1, RTEL1, SLC38A1, KCTD1, KIAA1549, GGT8P, EHD1, POR, MTND5P13, CTD-2575K13.6, GGT2P, PAX8,
BRI3P1, C7orf57, RP11-565P22.6, SPNS3, ICOSLG, PYGB, PRELID3BP7, SNX8, UNC93B1, IL2RG, MET, C6orf141, AC108479.2, TNFRSF1B, OCM2, KCNJ5-AS1, RNF126P1, FBP1, SOCS5P4, BMP4, TOP1MT, RP11-216N21.2, DDX11, ABTB2, PXN,
TNRC18, NR2E3, RBM19, ACY1, GRIN2D, IRAK2, DNAAF5, RP11-428P16.2, PCSK6, MTCO1P46, HSFX1, APLP2, UGT1A13P, EIF3C, ARHGAP42, CPT1A, SPATA25, ADAMTSL5, FRMD8, SLCO4A1, PKD1P1, R3HDML, NT5E, RTEL1P1, CTNNA1P1
